ESRRA (estrogen related receptor alpha)
Homo sapiens, ChEA3 tissue library, all tissues

Content: genes co-expressed with the factor in samples of this tissue

Co-expressed genes (300):
OGDH, CLUH, MGAT4B, KIF1C, PLCB3, DNM2, MFN2, GNA11, DVL1, RPS6KA4, UPF1, GNB2, ANXA11, MISP, PACSIN3, ACADVL, KIAA2013, RXRA, CENPB, ACO2, ST14, FBXW5, ZNF865, ARHGEF16, NFE2L1,
TMEM54, MYH14, SDF4, RAB1B, APH1A, REPIN1, IRAK1, CLTB, PTPA, MAPKAPK2, MOGS, AKT1S1, EHBP1L1, CAPN1, SMG5, ENTPD8, TMEM259, ADAM15, SLC4A2, NELFB, INTS1, CTDSP1, NUCB1, ANAPC2, AKT1,
ELMO3, TMEM250, OGFR, CORO1B, CLDN7, CDX1, FLII, TAOK2, EPS8L2, CPTP, ZDHHC5, PTGES2, CANT1, CAPN15, PKP3, DGAT1, SCAF1, VPS51, TRAF7, MKNK2, SZRD1, PRR15L, GAK, SLC27A4, INPPL1,
CDX2, CTDNEP1, LDHD, INF2, PPP1R12C, CES2, CDHR5, ACADS, U2AF2, SLC2A4RG, USP19, PCNX3, MINK1, AMN, GIPC1, ILRUN, PHGR1, NOP9, CHMP4B, SH3BP5L, MAP3K11, ZNF787, WDR81, FASTK, USF2,
MAFK, WDTC1, PPP1R16A, PPP6R1, PNPLA6, KLF16, CAPNS1, CLRN3, AGPAT3, PRSS8, NHERF4, MYO18A, EPN1, MOGAT2, SMARCD2, NEURL4, GPT, NHSL3, SCRIB, TMBIM1, LGALS4, DUS1L, DLST, RAB35, CLIC5,
ATP2A2, BAIAP2L2, SBF1, NACC1, SLC12A7, ANPEP, EPS8L3, PPP1R14B, MAF1, ERF, MARK2, ZNF598, PRKACA, SPINT1, PGAM2, MYO1A, SART1, LRP10, TCAP, AOC1, POLRMT, CARM1, BAG6, ISOC2, PERM1,
CBLC, EIF4G1, LASP1, RUSF1, BTNL3, SACK1H, PHRF1, GPA33, LRP5, ZNF768, MAZ, CYC1, MAP2K2, GRINA, CDHR2, LONP1, FAM120A, CEP170B, ATXN7L3, DGKQ, TPCN1, PROB1, NBL1, KRT20, CLCA1,
DES, DNASE1L1, PGAP6, PLEKHM2, LSR, CLPTM1, MB, SBNO2, MEP1A, TJP3, FBXL6, TSPAN8, TNNT1, SLC38A10, ACTN4, SDCBP2, ABCD1, CDC42EP5, ACSL5, DHRS11, DHRS7C, ENGASE, PCYT2, GUCA2A, SCYL1,
XAB2, BTBD2, ERGIC1, MGAT1, CKM, DNAJC5, HSD11B2, ALDOB, SLC25A10, VPS37C, SEPTIN9, SYNPO, PLXNB2, BLTP2, PWWP2B, OBSCN, PRAP1, EEF1D, FURIN, GUCY2C, MACROD1, CSNK1G2, BSG, TMEM129, ANKRD2,
TNNC1, MICALL2, TBC1D9B, FBRS, MLEC, SLC39A5, B3GNT3, EFHD2, HDGF, PRPF19, CRAT, SLC39A7, SH3GLB2, STK11, AGPAT2, EIF3B, ANO9, NRAP, GRK2, DPP7, BTNL8, JUP, PRKCSH, ATAD3A, C1orf115,
RCC1L, TLE5, SNTA1, TRIM54, ISY1-RAB43, C11orf86, MIB2, NDUFV1, SSH3, ITPK1, CYP4F12, EPCAM, SYMPK, INO80E, YBX3, REXO1, NAPRT, STRN4, ACTN2, MUC13, SLC6A19, VASP, MYO1C, MST1R, DCAF15,
RAB5C, ANKRD9, LAD1, PITPNM1, STUB1, FITM1, ARHGEF18, MAST2, PCK2, CLCN7, VILL, PFKL, PXN, MVP, TRIP10, DPEP1, TCEA3, ENTPD6, TRIM28, NIBAN2, P4HB, MYO1D, BAK1, ISX, SLC5A1
